Organism: Homo sapiens
Source: RegNetwork

Targets (1):
- HABP4 (hyaluronan binding protein 4)

Regulator: HMGXB4 (HMG-box containing 4)
